Organism: Homo sapiens
Source: DSigDB
Evidence: approved drug, PubChem bioassay activity

Targets (3):
- LARGE1 (LARGE xylosyl- and glucuronyltransferase 1)
- CYP19A1 (cytochrome P450 family 19 subfamily A member 1): IC50 0.0052 uM; Km 0.09 uM; IC50 0.27 uM; Ki 0.47 uM
- CYP11A1 (cytochrome P450 family 11 subfamily A member 1)

Compound: aminoglutethimide
